Organism: Rattus norvegicus
Source: Gene Ontology annotations
Aspect: biological process
Evidence codes: IDA direct assay; IEA electronic annotation; ISO sequence orthology

Genes annotated directly (2):
- Ghrl (ghrelin and obestatin prepropeptide): involved in, IEA; ISO
- Ptger4 (prostaglandin E receptor 4): involved in, IDA PMID:10923657

GO term: negative regulation of circadian sleep/wake cycle, REM sleep
Any process that stops, prevents or reduces the duration or quality of rapid eye movement (REM) sleep.
Identifier: GO:0042322
Synonyms: down regulation of circadian sleep/wake cycle, REM sleep; down-regulation of circadian sleep/wake cycle, REM sleep; downregulation of circadian sleep/wake cycle, REM sleep; negative regulation of REM sleep
Parent terms: is a regulation of circadian sleep/wake cycle, REM sleep; is a negative regulation of circadian sleep/wake cycle, sleep
Regulates: negatively regulates circadian sleep/wake cycle, REM sleep
